Organism: Bos taurus
Source: Gene Ontology annotations
Aspect: cellular component
Evidence codes: IBA biological aspect of ancestor; IEA electronic annotation; ISS sequence or structural similarity

Genes annotated directly (8):
- FCF1 (FCF1 rRNA-processing protein): part of, IEA; ISS; IBA
- IMP3 (IMP U3 small nucleolar ribonucleoprotein 3): part of, IEA; ISS; IBA
- IMP4 (IMP U3 small nucleolar ribonucleoprotein 4): part of, IEA; ISS; IBA
- NGDN (neuroguidin): part of, ISS; IBA; IEA
- NOP56 (NOP56 ribonucleoprotein): part of, IEA; IBA; ISS
- RPS11 (ribosomal protein S11): part of, IEA; ISS
- RPS8 (ribosomal protein S8): part of, IEA; ISS
- TBL3 (transducin beta like 3): part of, IEA; ISS

Genes annotated directly: part of, IEA; IBA (4):
- UTP11
- UTP14A
- UTP23
- WDR36 (WD repeat domain 36)

Genes annotated directly: part of, IBA (9):
- A0A3Q1MB96
- BMS1 (BMS1 ribosome biogenesis factor)
- DCAF13 (DDB1 and CUL4 associated factor 13)
- E1BGR6
- FBL (fibrillarin)
- NOC4L (nucleolar complex associated 4 homolog)
- NOL10 (nucleolar protein 10)
- PDCD11 (programmed cell death 11)
- RPS7 (ribosomal protein S7)

Genes annotated directly: part of, IEA (12):
DHX37 LOC505600 NOP14 RRP9 WDR43 AATF UTP4 WDR75 XRCC5 EXOSC10 NOP58 RRP7

Genes annotated directly: part of, ISS (13):
- DIMT1 (DIM1 rRNA methyltransferase and ribosome maturation factor)
- RPS15A (ribosomal protein S15a)
- RPS16 (ribosomal protein S16)
- RPS17 (ribosomal protein S17)
- RPS19 (ribosomal protein S19)
- RPS23 (ribosomal protein S23)
- RPS24 (ribosomal protein S24)
- RPS27 (ribosomal protein S27)
- RPS27A (ribosomal protein S27a)
- RPS3A (ribosomal protein S3A)
- RPS5 (ribosomal protein S5)
- RPS6 (ribosomal protein S6)
- RPS9 (ribosomal protein S9)

Genes annotated directly: part of, ISS; IEA (6):
DNTTIP2 PNO1 RPS12 RPS19BP1 RPS28 UTP15

Genes annotated directly: part of, IBA; IEA (7):
EMG1, HEATR1, NAT10, PWP2, UTP20, UTP3, WDR3

Genes annotated directly: part of, ISS; IBA (4):
- KRR1
- RCL1 (RNA terminal phosphate cyclase like 1)
- RPS13 (ribosomal protein S13)
- SNU13 (small nuclear ribonucleoprotein 13)

GO term: small-subunit processome
A large ribonucleoprotein complex that is an early preribosomal complex. In S. cerevisiae, it has a size of 80S and consists of the 35S pre-rRNA, early-associating ribosomal proteins most of which are part of the small ribosomal subunit, the U3 snoRNA and associated proteins.
Identifier: GO:0032040
Synonyms: small subunit processome; SSU processome
Parent terms: is a preribosome; is a nuclear protein-containing complex; part of nucleolus
